Organism: Danio rerio
Source: Gene Ontology annotations
Aspect: biological process
Evidence codes: IBA biological aspect of ancestor; ISS sequence or structural similarity

Genes annotated directly (4):
- ccnd1 (cyclin D1): involved in, ISS
- cdc25b (cell division cycle 25B): involved in, IBA
- cdc25d (cell division cycle 25 homolog d): involved in, IBA
- fbxo5 (F-box protein 5): involved in, IBA

GO term: positive regulation of G2/M transition of mitotic cell cycle
Any signaling pathway that activates or increases the activity of a cell cycle cyclin-dependent protein kinase to modulate the switch from G2 phase to M phase of the mitotic cell cycle.
Identifier: GO:0010971
Synonyms: positive regulation of mitotic entry
Parent terms: is a regulation of G2/M transition of mitotic cell cycle; is a positive regulation of mitotic cell cycle phase transition; is a positive regulation of cell cycle G2/M phase transition
Regulates: positively regulates G2/M transition of mitotic cell cycle
